Organism: Escherichia coli K-12
Source: Gene Ontology annotations
Aspect: cellular component
Evidence codes: IBA biological aspect of ancestor; IDA direct assay; IEA electronic annotation; IMP mutant phenotype; NAS non-traceable author statement

Genes annotated directly (13):
- nuoA (NADH:quinone oxidoreductase subunit A): part of, IDA PMID:11997136; IMP PMID:22063474; NAS PMID:7690854; IBA
- nuoB (NADH:quinone oxidoreductase subunit B): part of, IDA PMID:11997136; IMP PMID:22063474; NAS PMID:7690854; IBA
- nuoC (NADH:quinone oxidoreductase subunit CD): part of, IDA PMID:11997136; IMP PMID:22063474; NAS PMID:7690854; IBA
- nuoE (NADH:quinone oxidoreductase subunit E): part of, NAS PMID:7690854
- nuoF (NADH:quinone oxidoreductase subunit F): part of, IDA PMID:11997136; IMP PMID:22063474; NAS PMID:7690854; IBA; 1 more
- nuoG (NADH:quinone oxidoreductase subunit G): part of, IDA PMID:11997136; IMP PMID:22063474; NAS PMID:7690854
- nuoH (NADH:quinone oxidoreductase subunit H): part of, IDA PMID:10587449; IMP PMID:22063474; NAS PMID:7690854; IBA
- nuoI (NADH:quinone oxidoreductase subunit I): part of, IDA PMID:11997136; IMP PMID:22063474; NAS PMID:7690854; IBA
- nuoJ (NADH:quinone oxidoreductase subunit J): part of, IDA PMID:17722886; IMP PMID:22063474; NAS PMID:7690854; IBA
- nuoK (NADH:quinone oxidoreductase subunit K): part of, IDA PMID:17722886; IMP PMID:22063474; NAS PMID:7690854
- nuoL (NADH:quinone oxidoreductase subunit L): part of, IDA PMID:17722886; IMP PMID:22063474; NAS PMID:7690854; IBA
- nuoM (NADH:quinone oxidoreductase subunit M): part of, IDA PMID:12730198; IMP PMID:22063474; NAS PMID:7690854; IBA
- nuoN (NADH:quinone oxidoreductase subunit N): part of, IDA PMID:11997136; IMP PMID:22063474; NAS PMID:7690854; IBA

GO term: respiratory chain complex I
Respiratory chain complex I is an enzyme of the respiratory chain. It consists of several polypeptide chains and is L-shaped, with a horizontal arm lying in the membrane and a vertical arm that projects into the matrix. The electrons of NADH enter the chain at this complex.
Identifier: GO:0045271
Synonyms: NADH dehydrogenase (ubiquinone) complex; NADH dehydrogenase complex (ubiquinone); NADH-Q oxidoreductase complex
Parent terms: is a NADH dehydrogenase complex; is a respiratory chain complex; is a transmembrane transporter complex
